Gene list: u2af1
Organism: Homo sapiens
Source: Harmonizome dataset GeneRIF Biological Term Annotations
Set type: biological term
Association: gene-biological term associations from literature-supported statements describing functions of genes
Measurement: association by literature curation
U2 small nuclear RNA auxiliary factor 1. This gene belongs to the splicing factor SR family of genes. U2 auxiliary factor, comprising a large and a small subunit, is a non-snRNP protein required for the binding of U2 snRNP to the pre-mRNA branch site. This gene encodes the small subunit which plays a critical role in both constitutive and enhancer-dependent RNA splicing by directly mediating interactions between the large subunit and proteins bound to the enhancers. Alternatively spliced transcript variants encoding different isoforms have been identified. [provided by RefSeq, Jul 2008] (NCBI Entrez Gene Database, 7307)

Genes (4):
- SF3B1 (splicing factor 3b subunit 1)
- SRSF2 (serine and arginine rich splicing factor 2)
- U2AF1 (U2 small nuclear RNA auxiliary factor 1)
- ZRSR2 (zinc finger CCCH-type, RNA binding motif and serine/arginine rich 2)
